Organism: Mus musculus
Source: miEAA, GO Annotations indirect mature

microRNAs (2):
mmu-let-7b-5p, mmu-miR-301b-3p

microRNA set: cellular response to freezing (GO:0071497)
